Set: regulation of endothelial cell chemotaxis
Species: Homo sapiens
Database: Harmonizome dataset GO Biological Process Annotations 2023
Description: Any process that modulates the frequency, rate or extent of endothelial cell chemotaxis. (Gene Ontology, GO_2001026)
Link: http://amigo.geneontology.org/amigo/term/GO_2001026
Set type: biological process
Association: gene-biological process associations from curated gene annotations
Measurement: association by literature curation

Genes (15):
- FGF2 (fibroblast growth factor 2)
- THBS1 (thrombospondin 1)
- LGMN (legumain)
- SEMA5A (semaphorin 5A)
- P2RX4 (purinergic receptor P2X 4)
- NOTCH1 (notch receptor 1)
- TMSB4X (thymosin beta 4 X-linked)
- MET (MET proto-oncogene, receptor tyrosine kinase)
- FGF4 (fibroblast growth factor 4)
- FGF1 (fibroblast growth factor 1)
- SMOC2 (SPARC related modular calcium binding 2)
- NRG1 (neuregulin 1)
- PRKD2 (protein kinase D2)
- HSPB1 (heat shock protein family B (small) member 1)
- PRKD1 (protein kinase D1)
